Organism: Caenorhabditis elegans
Source: Gene Ontology annotations
Aspect: molecular function
Evidence codes: IBA biological aspect of ancestor; IEA electronic annotation

Genes annotated directly (2):
- mars-1: enables, IEA; IBA
- mars-2: enables, IEA; IBA

GO term: methionine-tRNA ligase activity
Catalysis of the reaction: ATP + L-methionine + tRNA(Met) = AMP + diphosphate + L-methionyl-tRNA(Met).
Identifier: GO:0004825
Synonyms: methionyl-tRNA synthetase activity
Parent terms: is a aminoacyl-tRNA ligase activity
